Organism: Homo sapiens
Source: DSigDB
Evidence: text mining of abstracts

Genes named with it (3):
- CD4 (CD4 molecule): PMID 23945605, 22581890, 19681945, 24144895, 23811744, 22044854
- HLP (hyperkeratosis lenticularis perstans): PMID 23945605, 20206566, 19931478, 23503447, 20169036, 20861742
- NLRP2 (NLR family pyrin domain containing 2): PMID 21463988, 22044854, 22866946, 23875004, 20380480

Compound: Fosamprenavir
